microRNA set: GO0035909 aorta morphogenesis
Species: Mus musculus
Database: miEAA, miRWalk GO mature

microRNAs (11):
mmu-miR-181a-5p, mmu-miR-9-5p, mmu-miR-34b-5p, mmu-miR-7b-5p, mmu-miR-23b-3p, mmu-miR-149-5p, mmu-miR-340-5p, mmu-miR-182-5p, mmu-let-7b-5p, mmu-miR-16-5p, mmu-miR-124-3p
